Organism: Mus musculus
Source: Alliance of Genome Resources curated wild-type expression
Aspect: anatomical structure

Genes expressed here (46):
- Cxcl14 (C-X-C motif chemokine ligand 14): (TS21, RNA in situ)
- Apcdd1 (adenomatosis polyposis coli down-regulated 1): (TS21, RNA in situ)
- Nfib (nuclear factor I/B): (TS23, RNA in situ)
- Isl1 (ISL1 transcription factor, LIM/homeodomain): (TS23, RNA in situ)
- Sostdc1 (sclerostin domain containing 1): (TS21, RNA in situ)
- Rtn2 (reticulon 2 (Z-band associated protein)): (TS23, RNA in situ)
- Efnb2 (ephrin B2): (TS22, RNA in situ) PMID:41398470
- Igfbp2 (insulin-like growth factor binding protein 2): (TS21, RNA in situ)
- Usf1 (upstream transcription factor 1): (TS23, RNA in situ)
- Atp1b1 (ATPase, Na+/K+ transporting, beta 1 polypeptide): (TS23, RNA in situ)
- Tspan12 (tetraspanin 12): (TS23, RNA in situ)
- Dsc3 (desmocollin 3): (TS21, RNA in situ)
- Smoc2 (SPARC related modular calcium binding 2): (TS21, RNA in situ)
- Nr3c1 (nuclear receptor subfamily 3, group C, member 1): (TS23, RNA in situ)
- Col17a1 (collagen, type XVII, alpha 1): (TS21, RNA in situ)
- Six6 (sine oculis-related homeobox 6): (TS23, RNA in situ)
- Tcf7 (transcription factor 7, T cell specific): (TS23, RNA in situ)
- Wnt7a (WNT family member 7A): (TS21, RNA in situ)
- Mrps17 (mitochondrial ribosomal protein S17): (TS23, RNA in situ)
- Hoxb13 (homeobox B13): (TS23, RNA in situ)
- Kcnab1 (potassium voltage-gated channel, shaker-related subfamily, beta member 1): (TS21, RNA in situ)
- Gjb2 (gap junction protein, beta 2): (TS21, RNA in situ)
- Hs3st3b1 (heparan sulfate (glucosamine) 3-O-sulfotransferase 3B1): (TS21, RNA in situ)
- Rtn4 (reticulon 4): (TS23, RNA in situ)
- Satb1 (special AT-rich sequence binding protein 1): (TS23, RNA in situ)
- Lef1 (lymphoid enhancer binding factor 1): (TS21, RNA in situ)
- Gja1 (gap junction protein, alpha 1): (TS21, RNA in situ)
- Efna1 (ephrin A1): (TS21, RNA in situ)
- Dsg2 (desmoglein 2): (TS23, RNA in situ)
- Muc15 (mucin 15): (TS23, RNA in situ)
- Gata3 (GATA binding protein 3): (TS23, RNA in situ)
- Tfap2b (transcription factor AP-2 beta): (TS21, RNA in situ)
- Plekhh1 (pleckstrin homology, MyTH4 and FERM domain containing H1): (TS23, RNA in situ)
- Myl9 (myosin, light polypeptide 9, regulatory): (TS23, RNA in situ)
- Shox2 (SHOX homeobox 2): (TS21, RNA in situ)
- Prdm1 (PR domain containing 1, with ZNF domain): (TS21, RNA in situ)
- Meis1 (Meis homeobox 1): (TS23, RNA in situ)
- Upk3bl (uroplakin 3B-like): (TS23, RNA in situ)
- Mybpc1 (myosin binding protein C, slow-type): (TS21, RNA in situ)
- Cebpa (CCAAT/enhancer binding protein alpha): (TS23, RNA in situ)
- Ndrg2 (N-myc downstream regulated gene 2): (TS23, RNA in situ)
- Pitx2 (paired-like homeodomain transcription factor 2): (TS23, RNA in situ)
- Lhx4 (LIM homeobox protein 4): (TS23, RNA in situ)
- Krt5 (keratin 5): (TS21, RNA in situ)
- Tfap2c (transcription factor AP-2, gamma): (TS21, RNA in situ)
- Krt15 (keratin 15): (TS21, RNA in situ)

Further genes annotated to more specific terms (19):
Ctnna2, Tcf7l2, Ctnnb1, Kctd13, Ctnna1, Tcf7l1, Dgkk, Cdh1, Trmt1l, Wnt9b, Atp6v1f, Jup, Krt10, Ctnna3, Atp6v0a4, Sox9, Mki67, Ptn, Krt14

Structure: preputial swelling of male
The preputial swelling of male (pps) (syn: preputial fold of male, early prepuce of male) (TS:21-TS:23). Two lateral swellings develop on the sides of the genital tubercle at TS:21 and grow medially and ventrally. These swellings enclose the preputial glands. Comprised of skin of male preputial swelling, preputial gland of male, and mesenchyme of male preputial swelling.  At TS:24, when the two preputial swellings join/fuse together at the ventral midline of the genital tubercle of male, they become the prepuce of male.
Identifier: EMAPA:29220
Parent terms: is a preputial swelling; part of genital tubercle of male
Child terms with annotated genes: skin of male preputial swelling (37); mesenchyme of male preputial swelling (34); preputial gland of male (22)
